Set: MP:0004418 small parietal bone
Species: Mus musculus
Database: Enrichr library MGI Mammalian Phenotype 2017
Set type: genes associated with a phenotype

Genes (11):
Alx4, Dkk1, Scube1, Gja1, Chuk, Gas1, Tgfb2, Bmp1, Baz1b, Fgfr2, Rps6ka3
